# NONHSAG016077

Organism: Homo sapiens
Source: miEAA, NPInter precursor

microRNAs (2):
- hsa-mir-222
- hsa-mir-210
